Chromosome Aberrations
Rattus norvegicus, Rat Genome Database disease ontology annotations

Abnormal number or structure of chromosomes. Chromosome aberrations may result in CHROMOSOME DISORDERS.

Identifier: DOID:9004814
Synonyms: Autosome Abnormalities; Autosome Abnormality; Chromosomal Aberration; Chromosomal Aberrations; Chromosomal Abnormalities; Chromosomal Abnormality
Parent terms: is a Pathologic Processes
Child terms with annotated genes: chromosomal duplication syndrome (101); immunodeficiency-centromeric instability-facial anomalies syndrome (4); Chromosomal Instability (8); Chromosome Breakage (20); Polyploidy (4); Micronuclei, Chromosome-Defective (27); Premature Chromatid Separation Trait (1); Genetic Translocation (3); Aneuploidy (218)
Further genes annotated only to more specific terms: 301
Evidence codes: ISO sequence orthology

Genes annotated directly (16):
- Sult1a1 (sulfotransferase family 1A member 1): ISO from CTD PMID:16537716
- Gstp1 (glutathione S-transferase pi 1): ISO from CTD PMID:16537716
- Gstm1 (glutathione S-transferase mu 1): ISO from CTD PMID:23159492
- Ogg1 (8-oxoguanine DNA glycosylase): ISO from CTD PMID:24036326
- Ube2c (ubiquitin-conjugating enzyme E2C): ISO from CTD PMID:27129209
- Xpc (XPC complex subunit, DNA damage recognition and repair factor): ISO from CTD PMID:20106949
- Gstt1 (glutathione S-transferase theta 1): ISO from CTD PMID:16537716
- Mycn (MYCN proto-oncogene, bHLH transcription factor): ISO from CTD PMID:25174395
- Epas1 (endothelial PAS domain protein 1): ISO from CTD PMID:23333640
- Kmt2a (lysine methyltransferase 2A): ISO from CTD PMID:24736461
- Ercc1 (ERCC excision repair 1, endonuclease non-catalytic subunit): ISO from CTD PMID:24036326
- Nat1 (N-acetyltransferase 1): ISO from CTD PMID:16537716
- Xrcc4 (X-ray repair cross complementing 4): ISO from CTD PMID:20726224
- Pot1 (protection of telomeres 1): ISO from CTD PMID:23502782
- Ercc2 (ERCC excision repair 2, TFIIH core complex helicase subunit): susceptibility, ISO PMID:17050553
- Cdk6 (cyclin-dependent kinase 6): ISO from CTD PMID:24736461
